# hsa-miR-4706

Organism: Homo sapiens
Source: Harmonizome dataset TargetScan Predicted Nonconserved microRNA Targets
Set type: microRNA
Association: target gene-microRNA associations predicted using nonconserved miRNA seed sequences
Measurement: association by computational motif search

Genes (198):
TLE4, ARL15, EPS8L2, SLC7A5, PLGLB2, PLGLB1, FOXRED2, FOXE1, SAP18, CXCR3, ZBED1, GPRC5B, OGFOD2, EMID1, TSPAN15, DIP2A, ZNF558, HOXA9, GJA1, GMDS, HPS4, SIN3B, SPATA31D4, SPATA31D3, F2R,
PITPNM2, ANKRD13A, CRP, LYPD3, ELAC2, RNF39, SLFN13, ANKRD52, EEF2KMT, GLIS1, COXFA4L2, VPS51, PNKD, DLG4, CYP2B6, GOSR2, NXPH4, PDGFA, LRATD1, CLDN15, OTOS, PRKCG, PRKCA, ABCE1, ACOT11,
IER5, GSTM5, IQSEC3, SLC26A9, ADAP2, CYP21A2, PHKA2, CCND3, WAS, DACT2, RAB37, GRAMD2A, LRRC61, TMEM158, RABL2B, MAFK, MYL9, ZIC2, GRIK3, ACBD4, KIF26A, THBD, NAT16, CASKIN1, PLCB3,
SYT15, TRIM31, ARF1, SOD3, STARD3, BEGAIN, ZBED11, FBXO36, NECTIN1, GIGYF1, FAM227A, AMBRA1, PDE7B, PAX1, LDOC1, TAPBP, RAB17, SAPCD2, ZNF70, DPP6, STX1B, MCRIP1, AJAP1, SDCCAG8, ASXL2,
MMP14, LARP4B, ADRA2B, CAPS, B3GAT1, NTNG2, FAM53B, SORCS2, CBX6, CACTIN, PDE2A, PHC2, HOXC6, RNPEPL1, TTYH3, KALRN, TOR2A, TMOD3, ADCY5, LYRM9, COL8A2, HLCS, MIA2, STK35, B3GALT5,
SHE, ERO1B, RPTOR, SDHC, GSTM2, IGF2, TMCO1, CAMK2G, MELTF, SHISA7, EXTL1, CHERP, SEMA4D, NTN5, SEMA4C, ACSL3, CUTA, SHISA5, UBE2NL, EPHA10, TMEM114, WBP1L, PLIN4, PPP1R16B, REG3A,
SPMIP8, ELAVL3, YIF1B, TGFA, FAM78A, SLCO5A1, NLE1, OLFM2, NOTCH1, ACP2, CLDN16, ARB2A, WWOX, EDDM3A, STPG3, DLGAP4, ATXN7L1, SLC25A48, SOHLH2, KIF1C, CCDC169-SOHLH2, CIAO1, GLO1, RRAGA, ZFR2,
AKAP3, EPB41L4B, LINC02908, C1QL1, C1QTNF8, WIPF3, UBE2L3, SH2D1B, CACNA2D2, HSF1, PABPC1L2A, CYP3A43, UBA5, INPPL1, ESPN, PLEKHG2, ALDH6A1, SLITRK1, PABPC1L2B, MINAR1, CCDC144A, ABCF3, INSL3

Link: http://www.targetscan.org/cgi-bin/targetscan/vert_70/targetscan.cgi?mirg=hsa-miR-4706
